Gene list: Arachidonic acid
Species: Homo sapiens
Database: Harmonizome dataset HMDB Metabolites of Enzymes
Description: A long-chain fatty acid that is a C20, polyunsaturated fatty acid having four (Z)-double bonds at positions 5, 8, 11 and 14. (Chemical Entities of Biological Interest Ontology, CHEBI_15843)
Link: http://www.hmdb.ca/metabolites/HMDB01043
Set type: metabolite
Association: protein-metabolite associations by manual literature curation
Measurement: association by literature curation

Genes (109):
FASN, CYP2A6, ALOX12B, PLA2G4A, PNLIPRP1, PNPLA2, CYP2C19, ASAH2, PLA2G12B, CYP4Z1, SLC27A4, PNLIPRP2, PLA2G3, ASPG, ACY3, CYP3A4, PLA2G4B, ACOT8, PNPLA3, CYP1A2, CYP3A43, PLA2G4D, SLCO2A1, PLA2G2E, CES1,
OXER1, CYP4A22, CES3, CLC, LPL, CYP2A7, PLA2G4E, CYP2B6, LGALS13, PLB1, PLA2G2A, HIPK1, PNPLA8, LIPC, PLA2G6, ACYP1, CYP3A5, CYP1B1, SLC27A3, CYP2D6, PNPLA6, CYP2S1, CYP3A7, CYP4F22, LIPE,
CES2, PLA2G2D, CYP2C9, FAAH2, PNPLA4, ASPA, PLA2G4C, PLA2G5, PLA2G10, CYP1A1, CYP4F2, CYP4F8, BAAT, PLA2G12A, CYP2C8, ACOT7, LIPG, ALOX15, CYP2C18, ACOT2, CYP2A13, ALOX12, ACER1, ACER2, CYP4F3,
CYP2J2, CYP2E1, ACOT4, PLA2G2F, PTGS2, ASAH2B, PTGS1, BCHE, ALOX5, CYP4A11, PNLIPRP3, CYP19A1, PLA2G4F, ASAH1, CYP4X1, LIPF, PPARG, PNLIP, PLIN2, ACY1, CES5A, CEL, PLA2G1B, CYP4B1, ACOT1,
SLC27A6, ALOX15B, CPT1B, CYP4F11, ACYP2, PLAAT3, FAAH, SLC27A1, CYP2F1
